CRYL1 (Homo sapiens): relations recorded in curated interaction databases

CRYL1 interacts with ABCC6 (BioGRID) [PMID 21988832]; ACAA1 (BioGRID) [PMID 27684187]; ALMS1 (IntAct/BioGRID) [PMID 28514442, 33961781]; ANAPC1 (IntAct/BioGRID) [PMID 28514442]; ANAPC5 (IntAct/BioGRID) [PMID 28514442, 33961781]; AP2B1 (BioGRID) [PMID 27684187]; BRCA2 (BioGRID) [PMID 33961781]; BRIP1 (IntAct/BioGRID) [PMID 28514442]; BTG3 (IntAct) [PMID 35914814]; C5orf34 (IntAct/BioGRID) [PMID 28514442, 33961781]; CDC23 (IntAct/BioGRID) [PMID 28514442]; CEP164 (IntAct/BioGRID) [PMID 28514442, 33961781]; COPE (BioGRID) [PMID 27684187]; CTNNB1 (BioGRID) [PMID 27684187]; DDX39B (BioGRID) [PMID 27684187]; DYNC2H1 (IntAct/BioGRID) [PMID 28514442, 33961781]; EIF2AK4 (IntAct/BioGRID) [PMID 28514442, 33961781]; ELAVL1 (BioGRID) [PMID 19322201]; F2R (IntAct/BioGRID) [PMID 28514442]; FLII (BioGRID) [PMID 27684187]; GNAI2 (BioGRID) [PMID 27684187]; HAUS3 (IntAct/BioGRID) [PMID 28514442, 33961781]; HAUS5 (IntAct/BioGRID) [PMID 28514442, 33961781]; HOOK1 (IntAct/BioGRID) [PMID 28514442, 33961781]; HSP90AB1 (BioGRID) [PMID 27684187].
CRYL1 interacts with HSPA9 (BioGRID) [PMID 27684187]; HTT (IntAct/BioGRID) [PMID 28514442, 33961781]; IFT122 (IntAct/BioGRID) [PMID 28514442, 33961781]; IFT140 (IntAct/BioGRID) [PMID 28514442, 33961781]; MFSD4B (BioGRID) [PMID 33961781]; MTMR1 (BioGRID) [PMID 33961781]; MYL12B (BioGRID) [PMID 27684187]; MYO5C (IntAct/BioGRID) [PMID 28514442]; MYO9A (IntAct/BioGRID) [PMID 28514442, 33961781]; NR3C1 (BioGRID) [PMID 31182584]; NUP58 (BioGRID) [PMID 35831314]; PIK3C2A (IntAct/BioGRID) [PMID 28514442, 33961781]; PKD2 (IntAct/BioGRID) [PMID 28514442, 33961781]; PLD2 (IntAct/BioGRID) [PMID 28514442]; SKIC3 (IntAct/BioGRID) [PMID 28514442]; SMG7 (IntAct/BioGRID) [PMID 28514442, 33961781]; SMG8 (IntAct/BioGRID) [PMID 28514442, 33961781]; SPG11 (IntAct/BioGRID) [PMID 28514442, 33961781]; STIL (IntAct/BioGRID) [PMID 28514442, 33961781]; TBCD (IntAct/BioGRID) [PMID 28514442, 33961781]; TLCD3A (BioGRID) [PMID 27684187]; TRIM32 (IntAct/BioGRID) [PMID 28514442, 33961781]; TRIM65 (IntAct/BioGRID) [PMID 28514442, 33961781]; TRIM67 (BioGRID) [PMID 36215168]; TUBA4A (BioGRID) [PMID 27684187].
CRYL1 interacts with UBR4 (IntAct/BioGRID) [PMID 28514442]; USP19 (IntAct/BioGRID) [PMID 28514442, 33961781]; USP54 (IntAct/BioGRID) [PMID 28514442]; WDR59 (IntAct/BioGRID) [PMID 28514442, 33961781]; WRAP53 (IntAct/BioGRID) [PMID 28514442].